Organism: Canis lupus familiaris
Source: Gene Ontology annotations
Aspect: biological process
Evidence codes: IBA biological aspect of ancestor; IEA electronic annotation

Genes annotated directly (4):
- ALAS1 (5'-aminolevulinate synthase 1): involved in, IBA; IEA
- ALAS2 (5'-aminolevulinate synthase 2): involved in, IBA; IEA
- INHA (inhibin subunit alpha): involved in, IEA
- INHBA (inhibin subunit beta A): involved in, IEA

GO term: hemoglobin biosynthetic process
The chemical reactions and pathways resulting in the formation of hemoglobin, an oxygen carrying, conjugated protein containing four heme groups and globin.
Identifier: GO:0042541
Synonyms: haemoglobin biosynthesis; haemoglobin biosynthetic process; hemoglobin anabolism; hemoglobin biosynthesis; hemoglobin formation; hemoglobin synthesis
Parent terms: is a macromolecule biosynthetic process; is a hemoglobin metabolic process
